Organism: Caenorhabditis elegans
Source: Gene Ontology annotations
Aspect: biological process
Evidence codes: IBA biological aspect of ancestor; IEA electronic annotation; ISS sequence or structural similarity

Genes annotated directly (3):
- kmo-1 (Kynurenine 3-monooxygenase): involved in, ISS
- nadk-1 (NAD(+) kinase): involved in, IEA; IBA
- nadk-2 (NAD kinase 2, mitochondrial): involved in, IEA; IBA

Further genes annotated to more specific terms (16):
- F17C8.9 (Aspartate dehydrogenase domain-containing protein)
- gpdh-3 (putative glycerol-3-phosphate dehydrogenase, mitochondrial)
- haao-1 (3-hydroxyanthranilate 3,4-dioxygenase)
- K02F3.2 (putative calcium-binding mitochondrial carrier K02F3.2)
- kynu-1 (Kynureninase)
- mdh-1 (Malate dehydrogenase, cytoplasmic)
- ndx-9 (NAD(+) diphosphatase;NAD-capped RNA hydrolase ndx-9)
- nmat-1 (Nicotinamide-nucleotide adenylyltransferase)
- nmat-2 (Nicotinamide/nicotinic acid mononucleotide adenylyltransferase 2)
- nprt-1 (Nicotinate phosphoribosyltransferase)
- pnp-1 (Purine nucleoside phosphorylase)
- qns-1 (Glutamine-dependent NAD(+) synthetase;NAD/GMP synthase domain-containing protein)
- slc-25A18.1 (Mitochondrial glutamate carrier 1)
- slc-25A18.2 (SLC (SoLute Carrier) homolog)
- tir-1 (ADP-ribosyl cyclase/cyclic ADP-ribose hydrolase;NAD(+) hydrolase tir-1;Sterile alpha and TIR motif-containing protein 1)
- Y50E8A.6 (Glycerol-3-phosphate dehydrogenase)

GO term: NAD+ metabolic process
The chemical reactions and pathways involving nicotinamide adenine dinucleotide (NAD+), a coenzyme that interconverts with its reduced form, NADH, in many redox and catabolic reactions.
Identifier: GO:0019674
Synonyms: NAD (oxidized) metabolic process; NAD (oxidized) metabolism; NAD metabolic process; NAD metabolism; nicotinamide adenine dinucleotide metabolic process; nicotinamide adenine dinucleotide metabolism
Parent terms: is a purine nucleotide metabolic process; is a nicotinamide nucleotide metabolic process
Child terms with annotated genes: glycerol-3-phosphate shuttle (2); NADP+ biosynthetic process (1); NAD+ biosynthetic process (9); NAD+ catabolic process (2); malate-aspartate shuttle (4)
